ATPase-coupled intramembrane lipid transporter activity (GO:0140326)
Homo sapiens, miEAA, GO Annotations indirect mature

microRNAs (216):
hsa-miR-1197 hsa-miR-1199-5p hsa-miR-1226-3p hsa-miR-1227-3p hsa-miR-124-3p hsa-miR-1271-5p hsa-miR-128-3p hsa-miR-1283 hsa-miR-1285-3p hsa-miR-129-5p hsa-miR-130b-5p hsa-miR-1323 hsa-miR-140-3p hsa-miR-148b-3p hsa-miR-150-5p hsa-miR-154-3p hsa-miR-16-5p hsa-miR-181a-5p hsa-miR-181b-5p hsa-miR-181c-5p hsa-miR-181d-5p hsa-miR-182-5p hsa-miR-183-3p hsa-miR-18a-3p hsa-miR-192-5p
hsa-miR-193b-5p hsa-miR-196a-3p hsa-miR-197-3p hsa-miR-202-5p hsa-miR-208a-5p hsa-miR-208b-5p hsa-miR-20a-5p hsa-miR-21-5p hsa-miR-210-3p hsa-miR-211-3p hsa-miR-2115-3p hsa-miR-2116-3p hsa-miR-216b-3p hsa-miR-222-3p hsa-miR-2278 hsa-miR-29b-1-5p hsa-miR-302b-5p hsa-miR-302c-5p hsa-miR-302d-5p hsa-miR-3074-3p hsa-miR-30a-3p hsa-miR-30a-5p hsa-miR-30d-3p hsa-miR-30e-3p hsa-miR-3117-3p
hsa-miR-3121-3p hsa-miR-3127-3p hsa-miR-3143 hsa-miR-3160-3p hsa-miR-3169 hsa-miR-3170 hsa-miR-3183 hsa-miR-3187-5p hsa-miR-329-3p hsa-miR-331-3p hsa-miR-335-5p hsa-miR-337-3p hsa-miR-3606-3p hsa-miR-3614-3p hsa-miR-3615 hsa-miR-362-3p hsa-miR-365a-5p hsa-miR-365b-5p hsa-miR-3689d hsa-miR-3692-3p hsa-miR-377-3p hsa-miR-377-5p hsa-miR-382-3p hsa-miR-3913-3p hsa-miR-3919
hsa-miR-3925-5p hsa-miR-3929 hsa-miR-423-3p hsa-miR-4262 hsa-miR-4276 hsa-miR-4311 hsa-miR-4452 hsa-miR-4468 hsa-miR-4469 hsa-miR-4478 hsa-miR-4487 hsa-miR-4492 hsa-miR-4494 hsa-miR-4498 hsa-miR-4499 hsa-miR-455-3p hsa-miR-4639-3p hsa-miR-4663 hsa-miR-4672 hsa-miR-4705 hsa-miR-4712-5p hsa-miR-4713-5p hsa-miR-4716-5p hsa-miR-4723-3p hsa-miR-4731-3p
hsa-miR-4743-5p hsa-miR-4756-3p hsa-miR-4759 hsa-miR-4768-5p hsa-miR-4777-5p hsa-miR-4780 hsa-miR-4781-3p hsa-miR-4793-3p hsa-miR-4801 hsa-miR-4803 hsa-miR-484 hsa-miR-485-5p hsa-miR-487a-3p hsa-miR-487a-5p hsa-miR-487b-5p hsa-miR-493-3p hsa-miR-5001-5p hsa-miR-508-5p hsa-miR-5087 hsa-miR-513a-3p hsa-miR-513c-3p hsa-miR-5186 hsa-miR-5189-5p hsa-miR-518d-5p hsa-miR-518e-5p
hsa-miR-518f-5p hsa-miR-5190 hsa-miR-519a-5p hsa-miR-519b-5p hsa-miR-519c-5p hsa-miR-520c-5p hsa-miR-522-5p hsa-miR-523-5p hsa-miR-526a-5p hsa-miR-532-3p hsa-miR-548ac hsa-miR-548ae-3p hsa-miR-548ah-3p hsa-miR-548aj-3p hsa-miR-548am-3p hsa-miR-548aq-3p hsa-miR-548bb-3p hsa-miR-548d-3p hsa-miR-548h-3p hsa-miR-548j-3p hsa-miR-548o-3p hsa-miR-548p hsa-miR-548x-3p hsa-miR-548z hsa-miR-550b-2-5p
hsa-miR-558 hsa-miR-5585-3p hsa-miR-5680 hsa-miR-5690 hsa-miR-5696 hsa-miR-603 hsa-miR-6074 hsa-miR-6086 hsa-miR-612 hsa-miR-6134 hsa-miR-617 hsa-miR-642a-5p hsa-miR-6499-3p hsa-miR-6501-3p hsa-miR-6508-5p hsa-miR-6512-3p hsa-miR-6516-5p hsa-miR-652-3p hsa-miR-661 hsa-miR-665 hsa-miR-6715b-3p hsa-miR-6720-5p hsa-miR-6741-3p hsa-miR-675-5p hsa-miR-6751-3p
hsa-miR-6756-3p hsa-miR-6758-3p hsa-miR-6761-5p hsa-miR-6768-5p hsa-miR-6769b-3p hsa-miR-6807-5p hsa-miR-6812-3p hsa-miR-6817-3p hsa-miR-6832-5p hsa-miR-6833-3p hsa-miR-6840-3p hsa-miR-6845-3p hsa-miR-6849-3p hsa-miR-6851-5p hsa-miR-6855-5p hsa-miR-6857-3p hsa-miR-6860 hsa-miR-6867-3p hsa-miR-6873-3p hsa-miR-6880-5p hsa-miR-6884-5p hsa-miR-6890-5p hsa-miR-6892-3p hsa-miR-7110-3p hsa-miR-7113-3p
hsa-miR-744-5p hsa-miR-762 hsa-miR-766-3p hsa-miR-769-5p hsa-miR-770-5p hsa-miR-7703 hsa-miR-7847-3p hsa-miR-7977 hsa-miR-8067 hsa-miR-8083 hsa-miR-8485 hsa-miR-891a-5p hsa-miR-9-5p hsa-miR-92a-3p hsa-miR-939-3p hsa-miR-96-5p
